Transcription factor: ZNF286A (zinc finger protein 286A)
Species: Homo sapiens
Database: ChEA3 tissue library, colon
Content: genes co-expressed with the factor in samples of this tissue

Co-expressed genes (300):
FANCM, DNA2, MATCAP2, CAMSAP1, TEX10, NOC3L, TRIM37, WDHD1, ZBTB35, CCSAP, SOCS7, TXNRD3, LMBR1, PALS2, INTS2, DLGAP5, KIF14, PAXIP1, SMARCAD1, CEP97, NUP133, KIF11, PPAT, CEP78, BRIP1,
RRN3, PCGF6, RFC1, DIS3, NKIRAS1, CDCA2, ZNF280C, CENPE, FANCB, SLC39A6, ZNF670, HACD3, FZD3, PHKA1, PLEKHA8, NCAPG2, ERCC6L, WDR3, CKAP5, GATC, HSF2, TNPO1, TMED8, DBF4, MSH2,
YEATS2, CHEK1, LRRC58, CBX8, NAA25, KNL1, DDX21, POLR2B, GMPS, CENPI, XPO5, CPSF2, FAM169A, ABCE1, ARL13B, NAA15, TMEM64, LRRC8E, CCDC138, WDCP, NFXL1, RPS6KB1, RRP1B, SUPV3L1, C4orf46,
ANLN, CNOT7, TNPO3, WDR36, EPOP, UBE3C, ZMYM1, EIF2S1, KIF18A, EXO1, POLR1B, TOPBP1, KCNJ11, NUP160, NUP205, ZNF146, CEP152, BAZ1B, NCAPD3, TRMT5, PFKM, RP11-723O4.6, MINAR1, ZNF74, AHCTF1,
CDC27, ULBP3, SMU1, ZNF695, TRIT1, DDX10, HSPA4L, TAF4B, NEIL3, EML5, FAM234B, SUPT16H, AUNIP, LSM11, STOX1, USP37, CCP110, ATP6V1E2, CENPF, ULBP1, PMS2, MATR3, SGO2, RACGAP1, WDR75,
KDM1A, KIAA1549, NKAPD1, DHX57, CCT6A, ZNF184, MCM8, RP11-155G14.5, GEMIN5, HAUS6, AK3P3, EDRF1, GAPVD1, DHX9, HOMER1, KRR1, PTPRU, CD109, POLH, ZNF367, SUZ12, NUP35, EIF4B, IPO7, ZNF121,
BLM, KIF20B, ESCO2, ALKBH8, CCNB3, AC004381.6, CDCA4, CDC14B, TTK, CBX2, DEPDC1B, MAK16, CEP128, BUB1, ALS2, ASPM, XPO1, SEH1L, NCAPG, ZKSCAN5, PLK4, RBAK, ANKRD31, STIL, DNAH10,
ANAPC1, EEF2, RPL32P29, RGS9BP, EZH2, PRPF4, RP11-496I2.5, RNF8, ARHGEF4, WRN, WDR43, NEU3, DBIL5P, DGCR5, KIF23, FYTTD1, VIRMA, CKAP2, SNRNP48, HNRNPR, CLSPN, SBNO1, OSBPL8, CSPG5, VRK1,
USP1, WDR76, OSBPL3, EXOC5, C1orf216, HBS1L, MCM10, DIS3L, PRC1, RBM27, NF2, RCL1, CCDC77, MPHOSPH9, CAMK2N2, CEP192, KIAA1143, FBXO45, TMX2P1, CBFB, XRN2, PAFAH1B2, ZFP1, BUB1B, CDC7,
ACTR3B, G2E3, B3GNT4, MOB1B, SLBP, ZNF887P, HELLS, LA16C-60H5.7, DCTN4, RTN4R, GTF2IP5, ICE1, POLA1, MTPAP, DUXAP9, RPL22L1, PPP4R2, PTCD3, ZNF286B, GNPDA2, BCL7A, VMA21, RFWD3, UHRF1, PSMC6,
BRD7, NUP98, GTF2I, SLC9A7, SLF2, TMPO, ZNF770, TTF2, RBBP4, KIF15, NEMP1, RABEP1, METAP2, AIF1L, RP11-728K20.1, LRP8, NEK2, ESF1, DYNC1LI1, LRPPRC, TRIM23, FANCD2, DHX40, RBBP8, CSTF3,
HABP4, METTL16, PTK7, RSL1D1, WDR89, ZSCAN21, NEDD1, PDS5A, RPL7L1, TRIM59, TTL, DEPDC1, PUS7, TYW3, BEND3, PACC1, PAX9, NUP58, DNAJC2, ZNF616, NUP50, TTC8, RBBP5, CEP76, BMS1
